AGBL5 (Homo sapiens): relations recorded in curated interaction databases

AGBL5 interacts with APPBP2 (BioGRID) [PMID 33961781]; BTNL9 (BioGRID) [PMID 33961781]; CAMK2A (BioGRID) [PMID 33961781]; DNAJA2 (BioGRID) [PMID 33961781]; EFNB1 (BioGRID) [PMID 33961781]; FBRS (BioGRID) [PMID 24981860]; FTL (BioGRID) [PMID 33961781]; GFOD1 (IntAct/BioGRID) [PMID 26186194, 28514442, 33961781]; HAVCR2 (IntAct/BioGRID) [PMID 28514442, 33961781]; HSPA8 (BioGRID) [PMID 33961781]; IL20RA (IntAct/BioGRID) [PMID 28514442]; KCNE3 (BioGRID) [PMID 33961781]; PCGF3 (BioGRID) [PMID 24981860]; PCGF5 (BioGRID) [PMID 24981860]; PIPSL (BioGRID) [PMID 33961781]; PRPS2 (BioGRID) [PMID 33961781]; RELL2 (IntAct/BioGRID) [PMID 28514442, 33961781]; RIGI (BioGRID) [PMID 32513696]; RYBP (IntAct/BioGRID) [PMID 24981860]; SLC31A1 (BioGRID) [PMID 33961781]; TPCN2 (IntAct/BioGRID) [PMID 28514442, 33961781]; TRIM25 (BioGRID) [PMID 29117863]; TUBG1 (BioGRID) [PMID 32060285].